Organism: Bos taurus
Source: Gene Ontology annotations
Aspect: molecular function
Evidence codes: ISS sequence or structural similarity

Genes annotated directly (1):
- FCN1 (ficolin 1): enables, ISS

GO term: lipoteichoic acid immune receptor activity
Combining with lipoteichoic acid and transmitting the signal to initiate an innate immune response.
Identifier: GO:0070892
Parent terms: is a pattern recognition receptor activity
